Transcription factor: CEBPD (CCAAT enhancer binding protein delta)
Species: Homo sapiens
Database: ChEA3, ARCHS4 co-expression library
Content: the 300 genes whose expression follows the factor's most closely across public RNA-seq samples

Co-expressed genes (300):
CEBPB, TYROBP, ZFP36, TYMP, BCL3, FCGRT, TNFRSF1A, FPR1, CYBA, SPI1, SLC11A1, SBNO2, EFHD2, ALOX5, OSCAR, RNASET2, C1QB, GPX1, HCK, BCL6, LILRB3, LRRC25, NFAM1, C1QA, C5AR1,
THEMIS2, CD14, SECTM1, UNC93B1, ARAP1, SOCS3, ZYX, RIN3, AP5B1, TNFSF13, TCIRG1, C1QC, FOSL2, SIPA1, CFP, ARRB2, TNFRSF1B, MYO1F, LILRB2, JUNB, PHC2, FCGR3A, ACSL1, PLCB2, TREM1,
DENND3, TLR2, RHOB, LILRA6, LRP10, WAS, NADK, VASP, PILRA, NCF1C, PNRC1, ARHGAP27, MS4A6A, CSRNP1, FCER1G, KCNQ1, DOK3, SMAP2, ABTB1, CYTH4, GNAI2, SIRPB2, RHBDF2, KLF2, LILRA2,
FCGR1A, HRH2, FAM157A, BRI3, METRNL, YPEL3, RASGRP4, ZBTB7B, FGR, IL6R, CLEC7A, CEACAM3, CXCR1, NCF4, GMIP, AIF1, SIGLEC5, ITGB2, ADAM8, JDP2, P2RY13, MS4A7, PTAFR, TBXAS1, ATG16L2,
IER2, C1RL, NCF2, ITGAX, FRAT1, RARA, SIGLEC9, FMNL1, HLX, NCF1, MCL1, LITAF, ADGRG3, PER1, CD300LB, TNFRSF10C, PRKCD, CXCL16, GAA, IFNGR2, TSPO, NAMPT, SGK1, MGAT1, SLC12A9,
ZNF467, CST3, GRN, ZDHHC18, MMP25, ZFP36L1, C1R, TSC22D4, IFITM3, RNF149, FPR2, LGALS9, NCF1B, R3HDM4, PARVG, TFEB, HLA-A, CD302, APOE, GPSM3, LYN, IFITM2, CTDSP1, STK40, CXCR2,
OGFR, CSF3R, HK3, SIGLEC10, RXRA, CCDC88B, SIRPB1, HLA-B, OXER1, RHOG, STAT6, CIMAP1B, MSRB1, ATF3, LILRA5, TLR8, PLEKHO2, IL17RA, FCGR1BP, ARHGAP4, ADGRE5, ITM2B, MNDA, HLA-DRB1, RGS19,
SIGLEC14, NBEAL2, ADM, MAP3K11, NINJ1, HLA-C, GLT1D1, HCLS1, RELT, S100A11, PLBD1, EHBP1L1, LILRA1, CSF1R, MBOAT7, S100A9, MAP3K8, MAP3K3, IL13RA1, SIRPA, SHKBP1, SH3BP2, MVP, ADGRE3, LAPTM5,
ITPRIP, DYSF, GSDMD, FFAR2, PPP1R18, CHST15, KCNE3, DPEP2, TLR4, LSP1, VSIG4, GRK2, SH3TC1, ADAP2, PARP10, NOD2, FRAT2, MS4A4A, IGSF6, RAB20, SLC43A2, LST1, RASSF4, ELL, PRAM1,
GNB2, LY86, CTSS, PHOSPHO1, FCN1, ADGRE2, SLC15A3, GPX1P1, PREX1, DUSP1, TGFB1, GRINA, OLR1, MYO9B, ARHGAP45, STAB1, PADI2, TREM2, ATP1B3, PROK2, IL4R, SERPING1, ICAM3, LRG1, SYK,
HLA-E, FCGR3B, FES, SIGLEC7, CORO1A, VNN2, KLF4, NR4A1, MOB3A, SLCO2B1, MXD1, TYK2, PYCARD, AOAH, HSPA7, ETS2, GPBAR1, C3, CD1D, TFE3, CD81, STX11, TAMALIN, GLIPR2, HLA-DRB4,
RAB43, AMPD2, LILRB4, COTL1, NFIL3, TRIB1, LRCH4, NPC2, PIM3, LIMK2, ZNF865, CD74, HBEGF, IFI30, BST1, NNMT, B3GNT8, PFKFB3, NLRC4, DPYD, CD86, ITPKC, CD300A, MAFB, SLC66A2
